Acyl-CoA oxidase/dehydrogenase, central domain
Homo sapiens, Harmonizome dataset InterPro Predicted Protein Domain Annotations

Link: https://www.ebi.ac.uk/interpro/entry/IPR006091
Set type: protein domain
Association: protein-protein domain associations by sequence similarity to domain signatures
Measurement: association by computational motif search

Genes (15):
- ACAD9 (acyl-CoA dehydrogenase family member 9)
- GCDH (glutaryl-CoA dehydrogenase)
- ACAD10 (acyl-CoA dehydrogenase family member 10)
- ACAD8 (acyl-CoA dehydrogenase family member 8)
- ACADM (acyl-CoA dehydrogenase medium chain)
- ACADL (acyl-CoA dehydrogenase long chain)
- IVD (isovaleryl-CoA dehydrogenase)
- ACOX3 (acyl-CoA oxidase 3, pristanoyl)
- ACADSB (acyl-CoA dehydrogenase short/branched chain)
- ACOX2 (acyl-CoA oxidase 2)
- ACAD11 (acyl-CoA dehydrogenase family member 11)
- ACOXL (acyl-CoA oxidase like)
- ACOX1 (acyl-CoA oxidase 1)
- ACADS (acyl-CoA dehydrogenase short chain)
- ACADVL (acyl-CoA dehydrogenase very long chain)
